Organism: Homo sapiens
Source: DisGeNET, all sources
Class: Neoplastic Process

Score 0.1 to 0.3 (2):
MDM2, TP53

Score below 0.1, mostly text-mined (256):
CDKN2A, EWSR1, PDGFRA, CD274, ABCB1, VEGFA, CDK4, CRP, PTEN, SMARCB1, SMUG1, CD44, CTNNB1, EGFR, IGF1, NTRK1, SSX2, TNF, CIC, TBC1D9, BRCA2, FUS, HIF1A, HRAS, KIT,
MDM4, MET, MGMT, MSH2, RB1, S100A1, S100B, SS18, RASSF1, PARP1, AKT1, ANPEP, STS, ATF1, BRCA1, CA9, CD6, DHCR24, HBEGF, ERBB2, F3, FGFR4, FOXO1, GLI1, IGF1R,
IGF2, KDR, KRAS, MITF, MLH1, ABCC1, MSH3, MTAP, PLIN1, PPP2R5E, MAP2K7, S100A4, SAI1, SPP1, SYT1, VEGFC, EZR, YAP1, TACC3, LATS2, BCOR, COL18A1, VGLL3, MIR206, SSX2B,
DUX4, LOC110806263, H3P10, PLIN2, AHR, ALB, ALDH1A1, ANXA5, XIAP, AQP1, AQP5, ATR, AZGP1, BCL2, CASP3, CASP9, CAV1, MS4A1, CD63, CD68, CD151, CDKN1C, CDKN2B, CHEK1, COL11A2,
CSF2, CSPG4, BRINP1, DDIT3, DMD, EGF, EPAS1, STOM, EPHB4, ESR1, ESR2, ESRRB, EXTL3, EZH2, FAP, FGFR1, FN1, MTOR, GAB1, GATA3, GPC3, GSK3B, HSP90AA1, IRF8, IL2,
IL6, ING1, ING2, CXCL10, ITGB3, CD82, LAG3, LMNA, MAD2L1, MAGEA3, MEF2A, MMP1, MMP8, MMP9, MRC1, MST1, MUC4, MXI1, MYC, MYCL, NME1, NRAS, ROR2, PEBP1, SERPINE1,
SERPINA5, PCNA, PDCD1, ENPP2, PECAM1, PLAGL1, PLAU, PLG, PMS2, POU5F1, PTPA, PRKDC, PTCH1, PTPRC, PTX3, PVR, RAF1, RASA1, ROS1, TSPAN31, CLEC11A, CCL2, CX3CL1, SELE, SELP,
SMARCA4, SST, SSTR2, SSX1, STAT3, STK3, ADAM17, TCF21, TERT, TFE3, TGFB1, THBD, TOP2A, TSG101, UQCRH, VIM, VIP, WRN, WT1, LEPQTL1, NR4A3, CAVIN2, LGR5, ABCC3, TNFSF10,
PROM1, LATS1, GDF15, CLOCK, RGS6, HDAC4, PCLAF, CIB2, PDPN, HPSE, TUSC2, CHSY1, ZHX2, SIRT1, ZNF281, MAPK8IP2, C3CER1, FOXP3, NANS, MOV10L1, KRT20, PIWIL2, ZNF654, IMPACT, DEPDC1,
DEPDC1B, PRDM10, SCYL1, ANKRD36B, CCAR2, CREB3L2, ASPSCR1, FSD1, CORO7, PPP1R2C, FSD1L, MINDY4, NKD2, CCNB3, CREB3L1, MUC16, ANTXR2, SLCO6A1, CD109, PRIMA1, IRX2, CHAMP1, GSTK1, LINC01194, MIR182,
MIR210, MIR34B, EIF2AK4, PRB2, KLLN, MXLPO

Disease: Sarcoma of soft tissue
UMLS: C4551687
